Structure: interosseus muscle of hand
Species: Mus musculus
Database: Alliance of Genome Resources curated wild-type expression
Identifier: EMAPA:36216
Parent terms: is a hand muscle
Aspect: anatomical structure

Genes expressed here (1):
- Adamts10 (ADAM metallopeptidase with thrombospondin type 1 motif 10): (TS25, knock-in reporter) PMID:30201140
